Organism: Saccharomyces cerevisiae
Source: YeastEnrichr library GO Cellular Component 2018
Set type: genes annotated to a Gene Ontology cellular component

Genes (12):
- PHO23 (Pho23p)
- SDS3 (Sds3p)
- UME1 (Ume1p)
- CTI6 (Cti6p)
- RPD3 (histone deacetylase RPD3)
- ASH1 (DNA-binding transcription repressor ASH1)
- SAP30 (Sap30p)
- RXT3 (Rxt3p)
- DEP1 (Rpd3L histone deacetylase complex subunit DEP1)
- SIN3 (transcriptional regulator SIN3)
- RXT2 (Rxt2p)
- UME6 (DNA-binding transcriptional regulator UME6)

Gene list: Rpd3L complex (GO:0033698)
